mRNA 3'-UTR binding
Escherichia coli K-12, Gene Ontology annotations

Binding to a 3' untranslated region of an mRNA molecule.

Identifier: GO:0003730
Synonyms: mRNA 3' UTR binding
Parent terms: is a mRNA binding
Child terms with annotated genes: mRNA 3'-UTR AU-rich region binding (1)
Aspect: molecular function
Evidence codes: IDA direct assay; IEA electronic annotation

Genes annotated directly (3):
- acnA (aconitate hydratase 1): enables, IDA PMID:10589714
- acnB (AcnB): enables, IDA PMID:10589714; IEA
- proQ (RNA chaperone ProQ): enables, IDA PMID:28193673

Further genes annotated to more specific terms (1):
- qorA (putative quinone oxidoreductase 1)
